microRNA set: positive regulation of natural killer cell differentiation (GO:0032825)
Species: Mus musculus
Database: miEAA, GO Annotations indirect mature

microRNAs (50):
mmu-miR-1896, mmu-miR-297a-5p, mmu-miR-466e-3p, mmu-miR-301a-3p, mmu-miR-343, mmu-miR-204-5p, mmu-miR-181a-5p, mmu-miR-466m-3p, mmu-miR-188-5p, mmu-miR-297c-5p, mmu-miR-466d-3p, mmu-miR-290a-5p, mmu-miR-200a-3p, mmu-miR-466i-3p, mmu-miR-760-3p, mmu-miR-297b-5p, mmu-miR-130b-3p, mmu-miR-3087-3p, mmu-miR-5098, mmu-miR-3103-3p, mmu-miR-466o-3p, mmu-miR-297b-3p, mmu-miR-3064-5p, mmu-miR-34b-5p, mmu-miR-362-3p,
mmu-miR-1b-5p, mmu-miR-3473c, mmu-miR-141-3p, mmu-miR-692, mmu-miR-128-3p, mmu-miR-329-3p, mmu-miR-292a-5p, mmu-miR-9-5p, mmu-miR-467g, mmu-miR-466b-3p, mmu-miR-1930-5p, mmu-miR-211-5p, mmu-miR-149-5p, mmu-miR-130a-3p, mmu-miR-301b-3p, mmu-miR-741-3p, mmu-miR-19b-3p, mmu-miR-466c-3p, mmu-miR-3085-3p, mmu-miR-674-5p, mmu-miR-135a-2-3p, mmu-miR-466a-3p, mmu-miR-466p-3p, mmu-miR-3473d, mmu-miR-5135
